Organism: Homo sapiens
Source: Harmonizome dataset CCLE Cell Line Gene CNV Profiles
Set type: cell line
Association: gene-cell line associations by copy number variation of gene across cell lines
Measurement: copy number variation by microarray

High copy number (892):
PIP5K1B, VAV2, CYP19A1, TIPE3, MIR4713, GNB5, BCL2L10, MIR1266, DMXL2, TMOD3, SCG3, LYSMD2, LEO1, TMOD2, MAPK6, MYO5A, ATOSA, MYO5C, ARPP19, SRSF7, GALM, LOC100289650, PSG10P, LINC01005, YWHAEP1,
ZNF680, LOC641746, ZNF107, FBXO5, MTRF1L, RGS17, ZNF727, ZNF679, LOC100287704, ZNF138, ZNF117, ERV3-1, ZNF273, CCT6A3P, WASL, HYAL4, HYAL6P, NDUFA5, IQUB, LMOD2, ASB15, POT1, ZNF735, ZNF736, ASB17,
DNAJB4, GIPC2, ZNF92, TAS2R16, ZNF733P, RNF148, RNF133, IFI44, IFI44L, PTGFR, TMEM229A, SPAM1, ZBTB2, LOC154872, GPR37, DCPH1, GLDN, OPRM1, LRG1, NCLN, RNU5D-1, RNU5E-1, PLIN5, TMEM242, SLC13A1,
MSH4, SNORD45C, SNORD45A, PIGK, SNORD45B, ACADM, RABGGTB, CELF5, MIGA1, SCAF8, ONECUT1, FUBP1, NEXN, SLC44A5, FEZF1, FEZF1-AS1, AKAP12, IPCEF1, RMND1, FPGT, ERICH3, LHX8, ADGRL2, ZZZ3, SEMA6B,
HDC, SLC27A2, USP33, CLDN20, TFB1M, IYD, ADGRL4, SLC71A1, SLC35A3, AHCYL2, SASS6, AASS, PTPRZ1, AGL, CNKSR3, ATP8B4, SOD2, ST6GALNAC3, AP4E1, DCAF13P3, WTAP, TNPO3, TPI1P2, LRRC39, SMO,
TSPAN33, SYNJ2-IT1, LOC407835, PPP1R14C, ST6GALNAC5, DBT, THBS2, MIR3692, FLJ40288, ZNF800, TRMT13, MIR592, NOX3, AGBL3, STRIP2, TAGAP, RSPH3, MRPL18, SNORA29, SNORA20, TCP1, PLPPR5, LOC100129518, ACAT2, CADPS2,
MIR5698, PALMD, RASD2, ULBP3, APOL5, RAET1L, ULBP2, ULBP1, RAET1G, RAET1K, RAET1E, RAET1E-AS1, MB, SNX9, OSTCP1, EPM2A, FBXO30, LOC100507557, SHPRH, UOX, SAMD13, DNASE2B, FSCN3, ARF5, GCC1,
PAX4, MIR3918, GABPB1-IT1, MIR4712, GABPB1-AS1, GABPB1, PLXNA4, METTL2B, LINC01000, GARIN1A, ATP6V1F, LOC100130705, KCP, BRINP1, IRF5, SYNJ2, OPN1SW, CCDC136, CALU, ZNHIT6, MIR4466, FLNC, GARIN1B, CCN1, LINC02901,
MIR553, RTCA, BPGM, RAB32, AKR1B1, SLC35B4, LINC00242, C6orf120, PHF10, DYNLT2, LINC00574, SLC22A2, ERMARD, LPAL2, MAS1, WDR27, SLC22A3, AIRN, LRGUK, WNT16, IGF2R, LOC729603, SLC22A1, PNLDC1, FNDC1,
SNX7, LRRN3, KATNA1, ZC3H12D, PPIL4, SUMO4, DNAJA1P5, TBP, PDCD2, PSMB1, ING3, LRP11, TIPE1, MYDGF, TSPAN12, APOL6, MIR129-1, LEP, MIR593, RBM28, IMPDH1, PRRT4, PLG, EZR, OLFM3,
NUP43, TGFBR1, AK5, ALG2, SEC61B, RPF1, GNG5, CTBS, SSX2IP, LINC01555, HILPDA, LOC154449, MIR4644, DLL1, PODXL, PRKACB, MCOLN2, LPAR3, SND1-IT1, COL15A1, SYTL3, TLR4, DKFZp451B082, PACRG-AS1, CAHM,
TIAM2, USP8, ARID1B, CALD1, AKR1B15, AKR1B10, TTLL7, PPP3R2, RNF20, EXTL2, ODF2L, CLCA2, SMKR1, CPED1, MEST, CPA1, MESTIT1, CEP41, MIR335, LOC100128176, CPA2, SSMEM1, CPA4, CPA5, FAM3C,
PLPPR4, BRDT, TMEM168, C1orf146, BTBD8, EPHX4, RPAP2, GLMN, UST, SNORA70C, MIR2682, MIR137, COL24A1, SLC30A7, DPH5, ZNF277, S1PR1, F3, C5, FAM120B, LINC01140, MIR137HG, SPPL2A, RAB14, PPP1R3A,
TRPM7, LRRC4, LMO4, PCMT1, TMEM38B, MGC27345, MGC27382, EXOC4, GALNT12, FAM27C, TRIM32, ZNF462, MCOLN3, HS2ST1, MIR4423, DNAI3, WHRN, MIR147A, ATP6V1G1, KLF14, TAB2, LOC646626, BCL10, SYDE2, C1orf52,
TSGA13, COPG2, EIF3IP1, GPR85, PGAP4, SNORD21, SMIM30, USP50, QKI, LOC729987, PAX7, LINC-PINT, LOC100129620, DYNC2I2, SPTAN1, CLCA4, GRIN3A, CLCA1, GLE1, FLJ31662, ANKS6, KLHDC10, TMEM209, ODF2, GPR88,
GINM1, SLC27A4, SAMTOR, CNTRL, FBXW2, LOC100288842, PSMD5, C9orf152, CUTALP, PHF19, TMEFF1, CAVIN4, MIR3654, STOM, MIR183, MIR96, RNA5SP244, MIR182, ZNF189, BAAT, MRPL50, ALDOB, GSN, PALM2AKAP2, TAL2,
FKTN, NRF1, LINC01364, VCAM1, LINC01349, SMC2, TMEM268, MAP3K4, TYW3, KATNBL1P6, AGPAT4-IT1, MSANTD3, UBE2H, ADGB, FPGT-TNNI3K, TNNI3K, AMBP, KIF12, MIR4672, ST6GALNAC6, AK1, SLC31A2, FKBP15, ZNF618, AGPAT4,
DLD, MIR29B1, MIR29A, CDC14A, TRAF1, LOC100131564, NUDT4B, DR1, GFI1, AKNA, EVI5, MKLN1, SH3GLB1, ABCD3, MEGF9, CDK5RAP2, ZFP37, MIR455, GRM1, CLCA3P, GBP3, RAD23B, URM1, CERCAM, MIR219B,
MIR219A2, RPL5, SNORA66, KLF4, SELENOF, GCLM, MIR760, OR1L4, OR1Q1, OR1B1, OR1L3, STX17, PTGS1, FRRS1, ERP44, TXNDC8, MRRF, TNFSF8, ASTN2-AS1, MIR3666, MSANTD3-TMEFF1, MTF2, SNORA65, RPL12, PTBP2,
OR1L1, GGTA1P, ABITRAM, MIR32, FOXP2, STX11, SYPL1, CTNNAL1, OR13C8, HDHD3, POLE3, ALAD, LINC00474, CDHR3, PIP5KL1, KCND2, ST6GALNAC4, TEX10, BSPRY, TBC1D2, STXBP5, LOC100129138, PLPPR1, RGS3, C9orf43,
OR13C4, RNF183, PRPF4, OR13F1, OR13C3, STX17-AS1, NAMPT, WDR31, CORO2A, LOC100505478, OR1J2, OR1N1, OR1L8, OR1N2, OR1J4, OR1J1, TRUB2, COQ4, PACRG, ORM2, TNC, PTPN3, LATS1, SLC26A3, CBLL1,
IFRD1, LSMEM1, LAMB1, LAMB4, OR13D1, CDC26, LOC286367, SLC31A1, OR13C9, NIPSNAP3A, NIPSNAP3B, SF3B5, CCDC71L, LOC100129046, FNBP1L, HYMAI, LTV1, PLAGL1, ZC2HC1B, TMED5, CCDC18, ZC3HC1, HBP1, ACTL7A, ACTL7B,
DOCK4, PNPLA8, SND1, DIPK1A, ELP1, RWDD3, STXBP5-AS1, ABCA4, ZNF79, EFCAB10, RINT1, COL27A1, ATXN7L1, TLCD4, TNFSF15, ARMC10, RPL19P12, NAPEPLD, CHCHD3, PMPCB, OR5C1, OR1K1, OR1L6, MIR601, CRB2,
LHX6, RBM18, DAB2IP, LRSAM1, FSD1L, SLC46A2, ANKRD7, FRRS1L, TMEM245, LSM8, DELEC1, TXN, DPM2, CYLC2, LRRC8C-DT, LRRC8C, LRRC8D, LHX2, GEMIN8P4, ARHGAP29, RABEPK, PPP6C, SCAI, MIR181A2, MIR181B2,
SAMD5, MIR181A2HG, PSMC2, CRYZ, DNAJC2, GOLGA1, EPB41L4B, NIBAN2, SLC26A4-AS1, DUS4L, PHACTR2, SLC26A4, BCAP29, ZBTB34, COG5, GPR22, LRRC17, BCAR3, SLC2A8, FBXL13, GARNL3, PIK3CG, PRKAR2B, LPAR1, SLC26A5,
LINC02903, THAP5, DNAJB9, SRPK2, RBMXL1, GTF2B, KYAT3, GABBR2, OLFML2A, MIR3960, MIR2861, CDK9, ENG, FPGS, PTRH1, CFAP157, TTC16, TOR2A, SH2D3C, PKN2, MVB12B, NRON, MIR4478, DNTTIP2, ADGRD2,
NR5A1, PDCL, SNORD90, RC3H2, ZBTB26, ZBTB6, MIR600, MIR600HG, LOC100129034, STRBP, HSP90B3P, HFM1, CDC7, PSMB7, GPR21, RABGAP1, TLCD4-RWDD3, LHFPL3-AS1, KMT2E-AS1, ALG14, LMX1B, MUSK, GBP1, FAM225A, TTLL11,
CNN3, LOC729970, PAPPA, RELN, FAM225B, RNPC3, SASH1, ZNF326, EEIG1, PBX3, PTGES2-DT, PTGES2, GBP5, GBP1P1, GBP6, SWI5, GOLGA2, SLC25A25-AS1, MIR3154, DNM1, MIR199B, ZBTB43, HSDL2, LRRC8B, BBLN,
RPL35, ARPC5L, LCN2, HSPA5, CIZ1, SNORD50B, SNORD50A, SNHG5, CTTNBP2, LRIG2, GBP7, GBP2, NAIF1, AKR7A2P1, MIR3911, INIP, OR2K2, MOV10, TAFA3, RHOC, PPM1J, CAPZA1, ST7L, TBX18, SVEP1,
MORN5, WDR38, SLC25A25, CEP162, RIPPLY2, MRAP2, DPYD-AS1, MDFIC, SYNCRIP, LINC01004, SNX14, DPY19L2P2, NEK6, UTRN, SLC44A3, SNX30, KMT2E, INVS, COL11A1, LHFPL3-AS2, KIAA1958, NR4A3, GNG10, DNAJC25, DNAJC25-GNG10,
NR6A1, LRRC37A5P, ABCA1, LOC643441, GBP4, SLC16A1, ANGPTL2, ZNF483, STXBP1, MIR4256, WNT2B, MAPKAP1, ORC5, NBPF4, PRSS35, CAV2, CAV1, MATN1-AS1, MATN1, NDUFA8, CYB5R4, NT5E, BARHL2, CFTR, ST7-OT3,
ST7-AS2, ASZ1, WNT2, SUSD1, SPECC1L, TES, GAPVD1, TFEC, VAV3-AS1, SLC25A24, PTGR1, ECPAS, MIR4668, ZNF644, RWDD2A, PGM3, SNAP91, DENND1A, MIR4420, LAPTM5, TGFBR3, ORAI2, LRWD1, POLR2J, MIR4467,
MIR5090, ALKBH4, SHOC1, PUS7, UGCG, SIGLEC14, POLR2J3, UBE3D, DOP1A, LOC100289561, SPDYE6, ME1, PRKRIP1, FAM185A, MIR4285, TENT5A, RALGPS1, OR13C5, PTBP3, AKNAD1, GPR61, CYB561D1, SYPL2, ATXN7L2, GNAI3,
AMIGO1, ST7-AS1, ST7-OT4, LOC100630923, ZNF883, MAGI3, FBXW8, SH2B2, AGK, LRRIQ3, SPATA42, PRMT6, HMGN3-AS1, IRAK1BP1, SBDS, TMEM248, GSTM4, CAPZA2, IBTK, TSHB, HENMT1, TSPAN2, GPSM2, CUX1, RASA4,
GNAT2, MIR197, EEIG2, PSMA5, MYL10, ST7, ASL, PRSS37, GUSB, OR9A4, VKORC1L1, CLEC5A, TAS2R38, SPDYE2, SPDYE2B, SYT6, SSBP1, TAS2R4, TAS2R3, TAS2R5, PHTF1, LOC493754, ELOVL4, WEE2, WEE2-AS1,
DENND11, SNORA22, CCT6A2P, NGF, SH3BGRL2, TTK, FNDC7, PRPF38B, STAG3L4, PMS2P4, LINC00174, GTF2IRD1P1, PHIP, HMGN3, RABGEF1, MOGAT3, OR13C2

Low copy number (761):
PPP1R12B, R3HCC1, L3MBTL3, PTPA, DNAJC24, LINC02913, IER5L, DCAF12L1, PRR32, USP17L7, USP17L2, FAM66D, LOC100133267, DEFB130A, SAMD3, TMEM200A, NTMT1, ASB6, PTGES, TOR1A, TOR1B, LINC00963, ANKRD62P1-PARP4P3, CCT8L2, DCAF12L2,
TPTEP1, MGMT, C9orf50, GPRIN2, SYT15, LOC642846, UBASH3B, TMEM231, ERBB2, PRRX2, FAM90A10, FAM90A7, FRMPD2, ANK3, CRAT, MIGA2, LINC00987, PZP2P, A2M-AS1, PZP, MIR548AP, LINC00612, SPAG11A, UBE2Q2P1, ALPK3,
ZSCAN2, SCAND2P, LINC00933, WDR73, SEC11A, NMB, DEFB4A, STAT4, DEFB4B, HNRNPA1P33, ACTRT1, DOLPP1, M6PR, PHC1, CLDN1, MIR944, SH3GL3, MIR1179, MIR7-2, AEN, MIR3529, NPY4R, ZNF705B, UBE2Q2P2, ITPK1,
AGBL1-AS1, PDE8A, A2M, A2ML1, LINC00052, NTRK3-AS1, MRPS11, MRPL46, DET1, EFL1P1, PTPRM, DNM1P41, GOLGA6L5P, ISG20, KLRG1, P3H2, KLHL25, MIR1276, CLEC2D, UGT2B11, PLPP4, HNRNPCL2, UGT2A3, MFGE8, CLEC7A,
CLEC1A, CLEC2A, CLEC2B, CLEC9A, KLRF2, CLEC12A, CLEC12B, KLRF1, CD69, SCAP, KLRC4, KLRC3, NFE2L1, MIR1203, SNX11, CBX1, MAGOHB, TRIM14, NANS, TAS2R50, PRH1, TAS2R13, PRR4, TAS2R10, TAS2R9,
TAS2R8, TAS2R7, KLRA1P, TAS2R14, PRH2, STYK1, KLRD1, GABARAPL1, KLRK1, KLRC4-KLRK1, LOC374443, OR52N1, OR52N5, HAPLN3, SLC35B1, FAM117A, TAC4, FLJ45513, KAT7, HOXB7, CLEC1B, CLECL1, ANKRD40, PIERCE2, COPZ2,
CDK5RAP3, MIR152, KLRB1, UGT2B7, HOXB6, HOXB-AS3, HOXB8, HOXB1, HOXB3, HOXB5, HOXB2, HOXB4, MIR10A, CCPG1, LUC7L3, PNPO, PRR15L, TAS2R42, KLRC1, DNAAF4, SP2, TAS2R20, YBX3, TAS2R31, DCUN1D4,
NPNT, SGCB, SPATA18, LRRC66, AIMP1, TAS2R30, NF1, SRD5A3-AS1, SRD5A3, NXPH3, PHB1, TRAF3, HOXB13, MIR3185, PRAC2, PRAC1, CISD2, DLX3, TMEM92, SAMD14, PDK2, MIR196A1, HOXB9, DLX4, COL1A1,
PPP1R9B, H1-9P, SGCA, LINC01216, MRPL27, PPP3CA-DT, ACSF2, CHAD, RSAD1, LRRC59, EME1, MYCBPAP, CACNA1G-AS1, EPN3, SPATA20, DNAAF4-CCPG1, MIR4273, PRB3, PRB4, HERC6, PYURF, PIGY, HERC5, NAP1L5, FAM13A-AS1,
SP6, LRRC46, SCRN2, MRPL10, TMEM165, SPP1, TOB1-AS1, WFIKKN2, TOB1, CENPE, GIMD1, ZNF592, SLC28A1, OLR1, NTRK3, ACAN, USP46, LNX1-AS1, DAPP1, DNAJB14, LOC256880, LAMTOR3, H2AZ1, DDIT4L, ADH7,
MTTP, TRMT10A, C4orf17, PDCL2, NMU, RASL11B, NGFR, PHOSPHO1, FLJ40194, BDH2, CALCOCO2, GIP, ADH1B, ATP5MC1, UBE2Z, SNF8, SLC39A8, XYLT2, ABCC3, GNRHR, UBA6-DT, UBA6, GC, INTS12, AMBN,
MIR3684, EIF4E, METAP1, LINC01252, UGT2B4, TMEM52B, ODAM, FDCSP, CLOCK, MUC7, PKD2, HSP90AB3P, ERVMER34-1, LINC01618, IBSP, DMP1, NUDT9, ADH1A, ADH4, ADH5, PCNAP1, RPL21P44, HSD17B11, RNU6-35P, SNORA26,
DANCR, MIR4449, SPOP, TMPRSS11A, YTHDC1, CXXC4, SLC9B2, NKX6-1, WDFY3-AS2, TTLL6, SLC9B1, LOC284080, IGF2BP1, TACR3, GNGT2, ABI3, EIF2AK1, STAP1, DCK, GPRIN3, TIGD2, JCHAIN, UTP3, ENAM, EPHA5-AS1,
DDX12P, CABS1, PPM1K, SULT1B1, CSN2, CSN1S1, HERC3, STATH, PRR27, HTN3, CSN1S2BP, HTN1, OPRPN, LOH12CR2, MANSC1, ALB, CXCL1, PPBP, CXCL6, CXCL5, PF4, CXCL8, CXCL3, PPBPP2, LOC728040,
AFP, LNX1-AS2, TMPRSS11GP, TMPRSS11BNL, FTLP10, TMPRSS11B, MEPE, DSPP, SPARCL1, CEP135, FIP1L1, CRACD, ADH6, HSD17B13, KLHL8, CHIC2, LOC441025, DKK2, MANBA, UTP18, PDGFRA, CDS1, ITGA3, NAA11, GK2,
CACNA1G, GRSF1, GSTCD, EIF4A3, CBX4, CCDC40, UGT8, MIR577, EPGN, SULT1E1, CSN1S2AP, TMPRSS11D, LINC01061, COX18, NME2, NME1-NME2, NME1, PF4V1, SPAG9, CXCL2, TECRL, MIR4451, MIR1973, SMARCA5, GUSBP5,
PPAT, AASDH, PAICS, ARL9, MIR5705, LOC100507053, POLR2B, NOA1, GSX2, SPINK2, AREG, UGT2B28, B4GALNT2, NDST3, SNORA24, SNHG8, NFKB1, SOWAHB, PP12613, ANXA5, SMIM43, PAQR3, BMP2K, TBCK, TBC1D3B,
TRAM1L1, CENPC, SLC4A4, SGSH, TAS2R19, EMCN, GAA, MMRN1, SNCA-AS1, CARD14, CBX8, DUSP16, AFM, OSTC, GAR1, LRP6, NOAZFP, IL15, CDKN2A-AS1, MMAA, C4orf51, CDKL2, C4orf33, EXOC1, KDR,
LOC100506746, C4orf36, REST, SLC10A6, CXCL9, CXCL10, CXCL11, PPEF2, THAP6, ODAPH, RCHY1, SDAD1, NAAA, LOC645513, BTC, EREG, ART3, GYPA, STBD1, NUP54, SCARB2, STPG2, RRH, UBE2D3, CCNG2,
MRPL1, WDFY3, LINC01310, CCNA2, EXOSC9, HHIP, HHIP-AS1, PRDM8, AKAP13, ADH1C, JADE1, ANXA3, HOPX, METTL14, CEP170P1, PCDH18, ARLN, MYOZ2, FABP2, MOB1B, MIR4730, ENDOV, SLC26A11, MBTD1, USP38,
CBX2, GPR19, CREBL2, ANKRD50, AMTN, PITX2, PLK4, HSPA4L, SLC25A31, INTU, ENPEP, FAT4, MIR2054, ETNPPL, CSN3, WASHC2A, ARHGEF38-IT1, CFI, RASSF6, RPL34, ELMOD2, UCP1, CLGN, TET2, LNX1,
MIR4450, LOC644145, USO1, ABCE1, MFSD8, ABHD18, CYP2U1, SGMS2, GYPE, PARM1, PRSS12, ZNF652, LRIT3, CCNI, SEPTIN11, CNOT6L, HPSE, COQ2, BMP3, HNRNPDL, ENOPH1, TMEM150C, LINC00575, RASGEF1B, LINC01095,
LEF1-AS1, LINC00989, LSM6, PCAT4, NUDT6, FGF5, FGF2, MAD2L1, PPP3CA, NPFFR2, PCDH10, NPTX1, LOC100294362, SNCA, IL21, CETN4P, BBS12, SEC24B-AS1, IL2, UGT2A2, SPRY1, BBS7, SYT14P1, PDHA2, DUX4L7,
SCOC-AS1, SCOC, LINC01091, TBC1D9, SPMAP2L, G3BP2, POU4F2, TBX2, LINC02875, OTUD4, HADH, BANK1, GYPB, PLAC8, MIR575, LINC00616, PRKG2, SLC7A11-AS1, TIFA, FAM241A, AP1AR, HELQ, MRPS18C, GPAT3, ABRAXAS1,
TNIP3, ANTXR2, LINC01094, RUFY3, MIR1243, PRDM5, PDE5A, USP53, RAP1GDS1, ARSJ, NOCT, BLTP1, PLA2G12A, CASP6, UGT2A1, BCL2L14, LOC550113, CHCT1, ANKRD17, LOC401134, FREM3, IGFBP7, ANAPC10, PAPSS1, NEUROG2,
FAM47E-STBD1, SMR3A, APPBP2, CXCL13, COPS4, SEC31A, THAP9-AS1, THAP9, PRB1, SMAD1, SLC7A11, SETD7, SMR3B, MIR302D, MIR302C, MIR302A, MIR367, MIR302B, LARP7, CSMD2, EPHA5, FAM13A, PGRMC2, SEC24B, ADAD1,
DHX40, MTHFD2L, SMARCAD1, ATOH1, MIR4737, HEATR6, SCARNA20, SHROOM3, AFF1, TTC29, LARP1B, NDST4, RAB33B, ZGRF1, BMPR1B, USP32, TMPRSS11F, COX11, FGFR1, RNFT1, CA4, WFDC21P, LOC653653, RPS6KB1, FAM47E,
PPM1D, LEF1, NDNF, MGARP, NDUFC1, PCTP, SYNPO2, CDKN2A, TMEM100, MMD, HLF, PABPC4L, RNF213, OR11H1, COL25A1, MCUB, MIR4729, KIT, RNF150, TBC1D3P1-DHX40P1, GDPD1, SRP72, EGF, KIF2B, LINC02089,
ALPK1, RNU6-34P, RNU6-33P, SCLT1, ELF2, GAB1, TOM1L1, SCFD2, DOK6, ZNF717, SMG8, LIN54, MTVR2, MIR3614, PDLIM5, EDNRA, PRMT9, LINC00499, HNRNPD, RPL34-DT, IGFBP7-AS1, TACR1, YPEL2, COIL, PRR11,
MIR301A, DGKE, TRIM25, TMEM184C, NOG, MIR548T, SLC10A7, AGBL1, ARHGEF38, STXBP4, IFNA4, SCPEP1, PPA2, MAB21L2, RNF126P1, MIR4799, AKAP1, MIR454, SKA2, C17orf67, ADAMTS3, TSPAN5, LOC400736, TUSC1, LOC340017,
LOC100506422, MTMR4, SEPTIN4, AFG2A, BORCS5, PPM1E, SHLD2P1, NPY2R, OR4C11, MIR3688-1, MIR3688-2

Gene set: DAOY
The Daoy cell line was established in 1985 by P. F Jacobsen of the Royal Perth Hospital in Western Australia. The line was derived from biopsy material taken from a tumor in the posterior fossa of a 4 year old boy. (Experimental Factor Ontology, EFO_0005698)
